GO term: production of molecular mediator involved in inflammatory response
Species: Macaca mulatta
Database: Gene Ontology annotations
Description: The synthesis or release of any molecular mediator of the inflammatory response following an inflammatory stimulus, resulting in an increase in its intracellular or extracellular levels.
Identifier: GO:0002532
Parent terms: is a multicellular organismal process; part of inflammatory response
Child terms with annotated genes: histamine production involved in inflammatory response (2); serotonin production involved in inflammatory response (3)
Aspect: biological process
Evidence codes: IEA electronic annotation

Genes annotated directly: involved in, IEA (4):
- ADAM17 (ADAM metallopeptidase domain 17)
- CD83 (CD83 molecule)
- CHIA (chitinase acidic)
- IL4R (interleukin 4 receptor)

Further genes annotated to more specific terms (4):
FCER1G, SLC18A2, SNAP23, SYK
